Relations of Homo sapiens SNORD116-21 in curated interaction databases, through Pathway Commons

SNORD116-21 interacts with VIRMA (BioGRID) [PMID 29507755].